Set: Norovirus Hu/GII-4/CGMH01/2006/TW full_polyprotein 1..1699
Species: Homo sapiens
Database: Enrichr library Virus-Host PPI P-HIPSTer 2020
Set type: human proteins that interact, or are predicted to interact, with a virus or viral protein
Resource: http://phipster.org/

Genes (57):
TUBB, SFN, BAG3, CUL3, CTNNB1, HSP90AB1, CUL1, YWHAB, GSK3B, ATM, NPM1, SRPK2, SRC, TARS1, SNRPD1, TAP2, VCAM1, F2, YWHAE, YWHAZ, CBX5, HSP90AA1, TERF2, EVL, YWHAG,
ARRB2, FASLG, YWHAH, GRB2, SUMO2, EZR, APP, LILRB1, STAT3, CALR, FN1, PFAS, VARS1, WASF1, CD8A, YWHAQ, ESR1, TERF1, CSNK2A1, TK1, TRAF2, BRCA1, VCP, STAT1, ABL1,
CDK2, TP53, SQSTM1, TRIB3, EP300, PLEC, DIAPH1
